# class II DNA-(apurinic or apyrimidinic site) endonuclease activity

Organism: Rattus norvegicus
Source: Gene Ontology annotations
Aspect: molecular function
Evidence codes: ISO sequence orthology; ISS sequence or structural similarity

Catalysis of the hydrolysis of ester linkages immediately 5' to an apurinic/apyrimidinic (AP; also called abasic) site within a deoxyribonucleic acid molecule by creating internal breaks, generating a single-strand break with 5'-deoxyribose phosphate and 3'-hydroxyl ends.

Genes annotated directly (1):
- Apex1 (apurinic/apyrimidinic endodeoxyribonuclease 1): enables, ISS; ISO

Identifier: GO:0052720
Synonyms: class II DNA-(apurinic or apyrimidinic site) lyase activity
Parent terms: is a DNA-(apurinic or apyrimidinic site) endonuclease activity; is a DNA endonuclease activity, producing 5'-phosphomonoesters
